Organism: Drosophila melanogaster
Source: FlyBase phenotype annotations (phenotypic class, or the anatomical structure affected)

Genes whose perturbation gives this phenotype (1):
- Btk (Bruton tyrosine kinase): Btk<fic-P> PMID:10330180

Phenotype: posterior ejaculatory duct
Duct that connects the ejaculatory bulb to the aedeagus in the male adult genitalia. It is 300 micrometers long with a diameter of 11-18 micrometers, continuous with the intima lining the ejaculatory bulb. Its wall is chitinous and 0.5 micrometers thick, with small scattered nuclei on its surface. The duct passes below the rectum and opens below the ninth and tenth abdominal segments.
Identifier: FBbt:00004966
Parent terms: is a male-specific anatomical entity; is a ejaculatory duct epithelium; is a duct
